Organism: Rattus norvegicus
Source: Gene Ontology annotations
Aspect: molecular function
Evidence codes: IBA biological aspect of ancestor; IEA electronic annotation; ISO sequence orthology

Genes annotated directly (2):
- Ifi30 (IFI30, lysosomal thiol reductase): enables, IBA; ISO
- Srxn1 (sulfiredoxin 1): enables, IEA; ISO

Further genes annotated to more specific terms (56):
Ccs, Chchd4, Chchd4l1, Clic1, Clic3, Coa6, Coa7, Coil, Dld, Dnajc10, Ero1a, Ero1b, Gfer, Glrx, Glrx2, Glrxl1, Gsr, Gsto1, Gsto2, LOC120094797, Msra, Msrb1, Msrb2, Msrb3, Nxn,
P4hb, Pcyox1, Pcyox1l, Pdia2, Pdia3, Pdia4, Pdia5, Pdia6, Pgk1, Qsox1, Qsox2, Selenbp1, Selenot, Sesn2, Sqor, Sumf1, Suox, Tmx1, Tmx2, Tmx3, Tmx4, Txn1, Txn2, Txndc12, Txndc17,
Txndc2, Txndc5, Txnl1, Txnrd1, Txnrd2, Txnrd3

GO term: oxidoreductase activity, acting on a sulfur group of donors
Catalysis of an oxidation-reduction (redox) reaction in which a sulfur-containing group acts as a hydrogen or electron donor and reduces a hydrogen or electron acceptor.
Identifier: GO:0016667
Synonyms: oxidoreductase activity, acting on sulphur group of donors
Parent terms: is a oxidoreductase activity
Child terms with annotated genes: disulfide oxidoreductase activity (44); oxidoreductase activity, acting on a sulfur group of donors, NAD(P) as acceptor (11); oxidoreductase activity, acting on a sulfur group of donors, oxygen as acceptor (11); oxidoreductase activity, acting on a sulfur group of donors, disulfide as acceptor (10); oxidoreductase activity, acting on a sulfur group of donors, quinone or similar compound as acceptor (4); sulfiredoxin activity (2)
